D-xylose reductase (NADPH) activity
Sus scrofa, Gene Ontology annotations

Catalysis of the reaction: xylitol + NADP+ = D-xylose + NADPH + H+.

Identifier: GO:0032866
Synonyms: D-xylose:NADP reductase activity
Parent terms: is a aldose reductase (NADPH) activity
Aspect: molecular function
Evidence codes: IEA electronic annotation

Genes annotated directly (1):
- AKR1B1 (aldo-keto reductase family 1 member B): enables, IEA
